immunodeficiency 24
Saccharomyces cerevisiae S288C, Alliance of Genome Resources disease annotations

A severe combined immunodeficiency characterized by impaired proliferation of activated T and B cells in response to antigen receptor-mediated activation that has material basis in homozygous or compound heterozygous mutation in the CTPS1 gene on chromosome 1p34.2.

Identifier: DOID:0111938
Synonyms: COMBINED IMMUNODEFICIENCY DUE TO CTPS1 DEFICIENCY; CTPS1-RELATED CONDITION; IMD24; SCID due to CTPS1 deficiency; severe combined immunodeficiency due to CTPS1 deficiency
Parent terms: is a autosomal recessive disease; is a severe combined immunodeficiency
Evidence codes: IEA electronic annotation

Associated genes (2):
- URA7 (CTP synthase URA7): implicated via orthology, IEA based on CTPS1 (Hsa), Ctps1 (Mmu)
- URA8 (CTP synthase URA8): implicated via orthology, IEA based on CTPS1 (Hsa), Ctps1 (Mmu)
